Structure: larval mesothoracic A-subperineurial glial cell
Species: Drosophila melanogaster
Database: Alliance of Genome Resources curated wild-type expression
Description: Any larval A-subperineurial glial cell (FBbt:00001259) that is part of some larval mesothoracic neuromere (FBbt:00111031).
Identifier: FBbt:00001265
Synonyms: A-subperineurial glial cell of thoracic segment 2
Parent terms: is a larval thoracic A-subperineurial glial cell; part of larval mesothoracic neuromere

Genes expressed here (1):
- gcm (glial cells missing): (first instar larval stage, in situ reporter) PMID:17654713; (third instar larval stage, in situ reporter) PMID:17654713; 1 more
